Aspergillus oryzae: curated Gene Ontology annotations
Source: UniProt-GOA
Evidence codes: EXP inferred from experiment; IDA direct assay; IGC genomic context; IMP mutant phenotype; ISA sequence alignment; ISS sequence or structural similarity; NAS non-traceable author statement

aminopeptidase activity (molecular function, GO:0004177)
- pamA (AB hydrolase-1 domain-containing protein): enables, IDA PMID:20028436

beta-N-acetylhexosaminidase activity (molecular function, GO:0004563)
- nagA (Beta-hexosaminidase): enables, EXP PMID:12681926; enables, EXP PMID:17302431; enables, EXP PMID:21505251

beta-cyclopiazonate dehydrogenase activity (molecular function, GO:0050448)
- cpaO (Beta-cyclopiazonate dehydrogenase): enables, NAS PMID:21608094

catalytic activity (molecular function, GO:0003824)
- CYP65AF1 (Cytochrome P450 monooxygenase): enables, IDA PMID:21378053
- CYP65AD1 (Cytochrome P450 monooxygenase): enables, IDA PMID:21378053

glutaminase activity (molecular function, GO:0004359)
- Q66V97 (glutaminase): enables, IDA PMID:1368691

naringenin-chalcone synthase activity (molecular function, GO:0016210)
- csyA (Thiolase-like protein): enables, ISA PMID:15845386

oxidoreductase activity (molecular function, GO:0016491)
- CYP62C2 (Cytochrome P450 monooxygenase): enables, IDA PMID:21378053
- ladA (L-arabinitol 4-dehydrogenase): enables, IDA PMID:16310740

endosome (cellular component, GO:0005768)
- Aosnc1 (V-SNARE coiled-coil homology domain-containing protein): located in, IDA PMID:19028995

extracellular region (cellular component, GO:0005576)
- nagA: located in, EXP PMID:29239122; located in, EXP PMID:12723619; located in, EXP PMID:21505251
- pepA (Aspergillopepsin-1): located in, EXP PMID:8540376

hyphal septin band (cellular component, GO:0032163)
- Aosnc1: located in, IDA PMID:21564341

hyphal tip (cellular component, GO:0001411)
- aipA (AAA+ ATPase domain-containing protein): located in, IDA PMID:21507053

plasma membrane (cellular component, GO:0005886)
- Aosnc1: located in, IDA PMID:17590362; located in, IDA PMID:19028995
- Aosso1 (t-SNARE coiled-coil homology domain-containing protein): located in, IDA PMID:17590362

spitzenkorper (cellular component, GO:0031521)
- Aosnc1: part of, IDA PMID:21564341

aflatoxin biosynthetic process (biological process, GO:0045122)
- aflJ (Aflatoxin cluster transcriptional coactivator aflS): acts upstream of or within, IMP PMID:21342785

endocytic recycling (biological process, GO:0032456)
- aipA: acts upstream of or within, IMP PMID:21507053

polyketide biosynthetic process (biological process, GO:0030639)
- csyA: acts upstream of or within, IDA PMID:20630753; acts upstream of or within, ISA PMID:15845386

response to unfolded protein (biological process, GO:0006986)
- bipA (Endoplasmic reticulum chaperone BIP): involved in, ISS

secondary metabolite biosynthetic process (biological process, GO:0044550)
- CYP59A4 (Cytochrome P450 monooxygenase): acts upstream of or within, IGC PMID:16673111
- aflJ: acts upstream of or within, IGC PMID:16673111

steroid metabolic process (biological process, GO:0008202)
- CYP62C2: acts upstream of or within, IDA PMID:21378053

xylitol catabolic process to D-xylulose 5-phosphate (biological process, GO:0019697)
- ladA: acts upstream of or within, IMP PMID:23436125
